# Abnormal Splenocyte Physiology MP:0009333

Organism: Mus musculus
Source: Enrichr library MGI Mammalian Phenotype Level 4 2024
Set type: genes associated with a phenotype
Resource: http://www.informatics.jax.org/

Genes (13):
Abl1, Akap13, Cd99, Ccr4, Csf1, Cx3cr1, HLA-DQA1, Ibtk, Il13, Il4, Mims2, Nfe2l2, Prdm1
